# Christianson syndrome

Organism: Rattus norvegicus
Source: Alliance of Genome Resources disease annotations
Evidence codes: IEA electronic annotation

A syndromic X-linked intellectual disability characterized by microcephaly, impaired ocular movements, progressive severe global developmental delay, developmental regression, hypotonia, abnormal movements, and early-onset seizures of variable types that has material basis in mutation in hemizygous mutation in the SLC9A6 gene on chromosome Xq26.

Associated genes (1):
- Slc9a6 (solute carrier family 9 member A6): implicated via orthology, IEA based on SLC9A6 (Hsa), Slc9a6 (Mmu)

Identifier: DOID:0060825
Synonyms: Angelman syndrome-like; Christianson type of X-linked syndromic intellectual developmental disorder; Mental Retardation, Microcephaly, Epilepsy, and Ataxia Syndrome; MRXSCH; syndromic X-linked intellectual developmental disorder, Christianson type; syndromic X-linked mental retardation, Christianson type
Parent terms: is a syndromic X-linked intellectual disability; is a X-linked dominant disease; is a microcephaly; is a ocular motility disease; is a epilepsy; is a Ataxia
